Organism: Homo sapiens
Source: miEAA, miRTarBase mature

microRNAs (5):
- hsa-miR-1252-5p
- hsa-miR-4428
- hsa-miR-651-3p
- hsa-miR-8060
- hsa-miR-4496

microRNA set: LGI3
